Organism: Dictyostelium discoideum
Source: Gene Ontology annotations
Aspect: cellular component
Evidence codes: IBA biological aspect of ancestor; IDA direct assay; IEA electronic annotation; ISS sequence or structural similarity

Genes annotated directly (6):
- DDB_G0292450 (hypothetical protein): located in, IEA
- DDB_G0293138 (hypothetical protein): is active in, IBA | located in, IEA | part of, IDA PMID:26999214
- nutf2 (nuclear transport factor 2): located in, ISS; IEA
- tmem120 (TMEM120 family protein): is active in, IBA
- DDB_G0289429 (hypothetical protein): located in, IEA | part of, IDA PMID:22090348
- sun1 (SUN domain-containing protein 1): is active in, IDA PMID:18266910; IDA PMID:19632001

GO term: nuclear inner membrane
The inner, i.e. lumen-facing, lipid bilayer of the nuclear envelope.
Identifier: GO:0005637
Synonyms: inner nuclear membrane; nucleus inner membrane
Parent terms: is a organelle inner membrane; is a nuclear membrane
